Disease: xeroderma pigmentosum group A
Species: Rattus norvegicus
Database: Rat Genome Database disease ontology annotations
Description: A xeroderma pigmentosum characterized by involvement of the central and peripheral nervous systems in addition to cutaneous lesions that has material basis in caused by homozygous or compound heterozygous mutation in the XPA gene on chromosome 9q22.
Identifier: DOID:0110843
Synonyms: xeroderma pigmentosum 1; xeroderma pigmentosum complementation group A; xeroderma pigmentosum I; XP1; XPA; XPA-RELATED CONDITION
Parent terms: is a xeroderma pigmentosum
Evidence codes: ISO sequence orthology; ISS sequence or structural similarity

Genes annotated directly (2):
- Xpa (XPA, DNA damage recognition and repair factor): ISO from OMIM; ISO from ClinVar PMID:10408173; ISS from MouseDO
- Xpc (XPC complex subunit, DNA damage recognition and repair factor): ISO from ClinVar PMID:12177305
